PMC4458022-12967 2015 490 MOESM2 ESM.xls-A Vs C up-Unnamed 17
Homo sapiens, Enrichr library Rummagene signatures

Study: PMC4458022
Set type: gene sets mined from supplementary tables of open-access papers
Resource: https://rummagene.com/

Labelled up (895):
PET100, NQO1, MAMDC2, HCN1, GGTLC2, SAPCD1, EFNA1, PDE5A, DISC1, CHN2, TMEM44, TMEM132A, RO60, FKBP14, MYCBP, GLDC, PTPRK, GABRP, CYBC1, FBXW2, DNAH8, OR6C2, PSMA3, HECW2, NKAIN4,
TXNRD1, DENND3, RAB4B, ANKFN1, BIRC5, PAGR1, GAS7, DLEU7, SLC44A3, FUT8, GPRC5D, SNX29P2, FBXL19, SRRM4, NFATC3, SH3PXD2A, DPY19L4, CLDN14, RUMY2, DLGAP1, FBXO36, RUMY4, SAMD4B, NPNT, KLRC4-KLRK1,
LYN, FAM174B, VPS33B, EML2, B3GAT1, DCST1, ARMC2, PDXDC2P, NUTM2A, AKR1C4, GSK3B, TPM1, GATA2, CAMSAP1, SKA2, NNT, ORC6, CD248, LSM5, FZD6, NUTM2E, DTD2, EXOSC4, PRKAB1, POLD4,
TBC1D2B, WEE2, GFOD2, SLC9A7, LIMS1, MVP, ARL6IP6, DDHD1, FAM111A, DCPS, MVD, DYNC1LI2, CHURC1-FNTB, HOXA4, LPCAT2, TMPO, NUP133, TNFRSF10B, ITGB2, ASB3, GORAB, SSBP1, TMEM11, NRGN, PNPO,
PANK2, USP17L30, WDR11, ZBTB1, SYT2, TPRG1L, SCN8A, USP17L21, SHF, LATS2, MICALL2, NUDT13, FBXL16, CCDC74A, RAD51B, FIP1L1, HYCC2, FASTKD3, SERINC4, FAAP20, PDLIM7, OR2A4, XPA, MIA, PXN,
RAB1B, MYO5C, SPDYE4, STAU2, JAK1, KCTD14, PRSS8, NUP88, SLC9A5, ZNFX1, PRKRIP1, CYP19A1, ZNF407, STEAP2, PRSS22, BANP, AKR1C1, ZNF208, GGTLC1, CA3, SNX29, RERG, PTK7, TP53, ANP32A,
HOXB6, IL16, CORO6, ADAM29, ANKRD6, FKBP1C, HGS, DHCR24, CYSTM1, MZT2A, TMCO1, LRIG3, SPTY2D1, HAPSTR1, CNOT2, MAL2, TACC1, SKOR1, RIPK2, FER1L5, PPP1R15B, DENND2B, FNTB, CLPB, RAB40A,
ATAD1, TRAPPC9, DCAF8, PACRGL, GALNT4, ABHD14A, MTHFS, MTRFR, RITA1, SPTBN1, MTRF1, RHNO1, SLC12A2, PTPRN2, CYP11A1, MARCKSL1, TFAP2A, HAUS1, ARMCX4, CKMT1B, SLA2, PPM1H, GINS4, ADAMTS17, SERF2,
MTERF1, RNF32, OXSM, RALBP1, C1QTNF3, AQP5, NUDT5, GGT2P, CCNDBP1, CATSPER2, DCUN1D2, OR6C70, AKAP13, PDCD6IP, USP17L17, BCAR3, CBY1, TMEM204, NUTM2F, WRAP53, SLC25A43, USP17L13, KLHL6, LMF1, ACER3,
ANKRD13B, RMI2, DRC8, MIS18A, TAF1A, TRPV1, CFAP61, AMACR, TMEM116, TOX, SNF8, TM4SF1, ANKRD10, NTRK3, ACSL6, TNFRSF10D, STRCP1, RHBDD1, PDXDC1, KCNMB2, ATXN3, NFIA, KIAA1614, TRIM37, DHRSX,
SDCBP2, USP17L11, FHL2, RNF139, MYRIP, TDRKH, TM4SF19, NDUFC2-KCTD14, GREB1L, LRATD2, PDE4D, RAB40AL, AGK, KNOP1, ARIH2, GLIPR1, SCNM1, EHMT1, KCNC4, XIAP, EIF1B, PHF14, SLC25A18, ACBD3, ZC3H12A,
KPNA3, AP1AR, IFT88, KBTBD11, MADD, FMR1, PARP4, LSG1, YES1, R3HDML, STXBP5, TSPAN5, PER2, RBM34, HSPBP1, KIF13B, MINDY4, TCTN2, LSP1, EPHX1, PILRB, CHD1L, TMEM233, DHX29, AVL9,
WDR37, KHDC1L, ATPAF2, MAP4K3, TMEM161B, NT5C3A, MCPH1, IFT140, ZNF566, TEX9, APOBEC3D, PPP1R1C, DGCR2, WAC, TPT1P8, LYZ, DPY19L3, CCAR2, ARHGAP42, CYBA, COG5, TSNAX, TTC39A, HAUS2, CERS6,
ZNF267, ESRRB, OSGEPL1, SEC24B, POT1, CA2, SRD5A3, LLGL2, BAZ2B, CDKN2B, SLC2A13, MTPN, FIS1, SLC15A3, DCTN5, PGAM2, GRHPR, CFAP70, SETD1B, SRSF11, RECQL5, APTX, BUB1B-PAK6, SDF2, AKAP1,
RSBN1L, HOXB2, CCDC60, TNFRSF14, ZSWIM8, ADAP2, IKBKB, VPS13C, CDC14B, DENND11, APOBEC3G, USP17L4, ZNF143, PTPRG, SLC12A5, WDR27, ABHD15, LHX5, GPR75-ASB3, CDR2, USP17L20, RNF103-CHMP3, TTYH2, TNFRSF10C, SMUG1,
SIPA1L1, ALDOC, TNRC18, GGT3P, EIF4G2, DSG2, NEBL, TTC23, AGAP1, CDC14C, ANKFY1, MYO1E, NLGN1, PIK3C2B, ACTG1, RFX5, CFAP418, TAT, EZH1, OR2A42, CCDC180, PHKA2, USP17L25, RUMY3, FEZF1,
ITGA3, SERPINH1, TMC7, TMEM260, GNG5, FKBP1A, BAALC, POC1B-GALNT4, MZT2B, UBXN10, INMT, PAK6, ITPR2, UBTF, NFE2L1, NUDT4, CERS2, ZBTB37, RAB40B, BNIP2, RAB11FIP2, NDUFB2, MORC3, FHIT, MINDY2,
LSAMP, ATOX1, SMIM5, LAMTOR3, SAMD12, TRPM2, HELLS, NCAPD3, SP100, OR3A1, RNASEH1, RUNX1, ADAM15, PGM5, LBX1, AFMID, PPP1R14B, SPRY4, MSANTD2, USP17L28, VSX1, LOXL1, HDAC2, LCMT1, CBX5,
CPAP, SLC25A29, CASTOR3P, RPL23A, XKR6, HPS3, HMGCS1, EHBP1, EOLA1, LMX1B, FBP2, ANXA2R, RNF125, SORD, NQO2, TOB1, ASCC3, ERCC6, TSKU, KLHDC9, CEP350, NREP, PATZ1, OTULIN, EVL,
CD164, INO80D, ZFAND2A, MATR3, HMGA1, MRPS14, ANKRD40, TYW5, CEP43, USP17L29, MYO1D, TCERG1L, DSP, LRRC75A, CKMT1A, EOLA2, USP17L19, WDR81, KLC1, POC1B, CADPS2, PSMG3, RSBN1, SLC9A3, BNIP3L,
ADCY8, USP17L10, BAHCC1, PRP4K, STK4, PDX1, SNCAIP, PLEKHB2, GNAS, TRIM36, NUTM2D, PDIA5, MDK, KCNE3, GRAMD2B, PLK1, ANKRD34C, DIAPH2, ZNF841, LIN37, ALDH1A2, CTTNBP2NL, PKD1, RAB2A, BTBD9,
PHLDA3, ZFPM2, CHRNB4, E2F5, AFTPH, TMEM184A, MKLN1, BLOC1S2, HNF1B, AKR1C2, RAD1, HES6, MARVELD3, CLCF1, PLCXD2, DENND10, MNT, SCIMP, BMAL2, TNFAIP3, ITGA9, EXOSC7, LYRM2, USP17L6P, TMEFF2,
H1-10, APPBP2, TRIM31, CPT1B, FRMD4A, DOK3, TOMM22, LRR1, TPT1, SACK1C, BIRC8, HEATR5A, MRPS30, CD27, BCAN, MDN1, APOBEC3B, PAX8, SHPRH, SESN3, ZNF836, TMEM218, FBXL18, DTYMK, BCAT1,
ERO1A, OR2A1, HOXA13, SLCO4A1, CLDND1, MED15, PRMT7, CTTNBP2, PTPN23, USP17L2, CLTC, ZNF205, NDUFC2, CASTOR2, CSRP1, BCL11B, UFC1, PGAP4, TBXAS1, USP17L27, DEXI, ZNF688, GMDS, ABHD11, LIMA1,
ENSA, PMEPA1, ADNP, EFHD2, RASA2, TSC22D1, CNTF, ALKBH3, USP17L1, FAR2, RNF103, MACC1, MPC1, USP17L7, USP17L18, KMT2E, RBM15, GAREM1, UBL7, SLC5A4, SMG1, CRIP2, LINC02210-CRHR1, SLC15A4, CYP3A5,
DPM1, P2RX6, RNPEP, SAT1, ZNF263, AFAP1, KTI12, C1QBP, LY6E, AGBL5, ZNF91, PTPRE, CCDC157, FSIP1, ZMIZ2, FAM151A, GCC2, S100A6, C1RL, DNMBP, CTBP1, DNAJC3, ERBIN, FBXO46, CAPN5,
CRHR1, RAB18, TK2, SLC30A4, ITPA, TJP2, USP49, DUS4L, WDR24, ACOT11, CREB1, MTHFD1L, COG7, SYT1, RPAIN, SEC61A2, BCL2L13, SLC39A12, SRP54, PTPRT, ARHGEF5, TRIM13, ZFP91, TXNDC12, GGT1,
CAPN1, CDKN2A, NCKIPSD, CROT, PMS2, BUD23, COX10, OSBPL10, TNFRSF10A, SH2B1, RPS6KA2, UBFD1, USP17L15, ALG1, SLC45A4, DLG5, STIM2, NDUFA2, GRHL2, SMCHD1, USP17L12, COQ7, FSIP2, ARL5B, CEP41,
NFKB1, ADGRL1, ASH1L, USP17L22, GNG5B, PTPRM, PARG, PTPN22, ZNF280B, APOBEC3F, PPFIBP2, ABCG1, DYM, DGUOK, OAZ2, ANP32CP, PPFIA1, ZRANB2, SSPN, VOPP1, ZNF213, MARVELD1, STRC, RAB1C, SSH2,
CREM, ALG1L2, RABGAP1L, PTOV1, FAM181A, STX18, HOXA3, TSEN15, SPINT1, KCNRG, TRIM50, PCP2, EZR, MAP7, KPNB1, CCNG1, LEMD1, RAB27B, PRKAB2, USP30, USP17L24, UBE3D, NTM, DUSP16, SLC25A21,
CDK8, REP15, PDK1, SLC35G2, MRPL44, GGTLC3, BLNK, ARHGAP26, HYPK, ERI3, INTS11, KLRK1, SH2D5, RAB5IF, LENG8, GOSR2, AHR, DOCK7, NUTM2B, ITCH, ACY1, GIT1, XAF1, ZNF107, KIF1C,
SLC22A23, SMAD1, DAPK1, GALNT3, NPSR1, TENT5A, ZNF729, TMOD4, VPS52, ERICH1, DR1, ITFG1, GNB5, NCBP1, EFHC1, NFATC2IP, ACSL5, TRAPPC1, ATP2B1, TRPV2, RDM1, ADAMTS3, RNASEH2B, APOBEC3H, DIAPH3,
LIX1L, OFD1, CLEC2D, NHSL1, MYH11, BCLAF3, ORC2, POLD1, HEBP1, GSN, AKR1C3, MIF, CP, RUMY1, CHMP3, PPP2R5C, GAS6, AOPEP, CPVL, STX6, PXT1, OR2A7, MUC20, PFN2, HMBOX1,
DESI2, TTC7A, NUTM2G, PRICKLE1, KHDC1, MAPKAPK5, TMCO6, LHX1, RAB4A, GPX2, GTF2A1, FAM110A, ANKRD65, RAP1A, CTXN2, LGALS3, NUP50, DIO3, IL2RA, RSF1, PRKAG3, CHKB, TINAGL1, USP17L26, CCDC74B,
LNX1, STAMBPL1, CFAP126, CSAD, RNF7, USP17L8, TP53I13, TM7SF3, RB1, ZNF99, CDH12, EIF6, TRIM7, ALDH1A3, AAMDC, DENND10P1, USP17L5, PDCL, TMEM63A, ITGAD, ZNF287, SKAP1, FLVCR1, TMC5, AQP2,
PALM2AKAP2, TMPRSS2, IQCH, EXTL3, KCNJ2, RSRC1, WNT2, DEDD2, GALNT7, ELF3, KIAA1217, SPOPL, USP17L3, CBR3, HMGA2, TOPORS, AEBP2, ERICH6, ANO6, GPR19
